Organism: Homo sapiens
Source: Harmonizome dataset CTD Gene-Disease Associations
Set type: disease
Association: gene-disease associations by manual literature curation
Measurement: association by literature curation

Genes (9):
CYP3A4, CASP3, TNF, MAPK3, MAPK1, IL6, IL10, INS, REN

Gene set: Reflex Sympathetic Dystrophy
OMIM mapping confirmed by DO. [SN]. (Human Disease Ontology, DOID_1811)
Link: http://ctdbase.org/detail.go?type=disease&acc=MESH:D012019
